Organism: Mus musculus
Source: miEAA, miRWalk GO mature

microRNAs (2):
- mmu-miR-15a-5p
- mmu-miR-124-3p

microRNA set: GO0006584 catecholamine metabolic process
